# external side of apical plasma membrane (GO:0098591)

Organism: Mus musculus
Source: miEAA, GO Annotations indirect mature

microRNAs (7):
mmu-miR-34b-5p, mmu-miR-30e-5p, mmu-miR-1949, mmu-miR-694, mmu-miR-19b-3p, mmu-miR-425-5p, mmu-miR-30a-5p
